Organism: Homo sapiens
Source: CellMarker 2.0
Tissue: Corpus callosum
Condition: normal

Marker genes (1):
- NRP1 (neuropilin 1): experiment (PMID 30886407)

Cell type: Developing corpus callosum cell, Corpus callosum
Papers: Cerebral organoids at the air-liquid interface generate diverse nerve tracts with functional output. Nature neuroscience 2019 (PMID 30886407)
